cellular response to dopamine
Sus scrofa, Gene Ontology annotations

Any process that results in a change in state or activity of a cell (in terms of movement, secretion, enzyme production, gene expression, etc.) as a result of a dopamine stimulus.

Identifier: GO:1903351
Parent terms: is a cellular response to catecholamine stimulus; is a response to dopamine
Child terms with annotated genes: serotonin receptor signaling pathway (12); G protein-coupled dopamine receptor signaling pathway (14)
Aspect: biological process
Evidence codes: IEA electronic annotation

Genes annotated directly (2):
- LRRK2 (leucine rich repeat kinase 2): involved in, IEA
- TGM2 (transglutaminase 2): involved in, IEA

Further genes annotated to more specific terms (25):
- HTR4 (5-hydroxytryptamine receptor 4)
- GNA15 (G protein subunit alpha 15)
- GNAO1 (G protein subunit alpha o1)
- HTR3B (5-hydroxytryptamine receptor 3B)
- GNAL (G protein subunit alpha L)
- HTR3A (5-hydroxytryptamine receptor 3A)
- GNA11 (G protein subunit alpha 11)
- DRD3 (dopamine receptor D3)
- SLC1A1 (solute carrier family 1 member 1)
- HTR3C
- A0A287A3M1
- DRD4 (dopamine receptor D4)
- HTR7 (5-hydroxytryptamine receptor 7)
- LOC100156142 (5-hydroxytryptamine receptor 3C-like)
- HTR2A (5-hydroxytryptamine receptor 2A)
- HTR2C (5-hydroxytryptamine receptor 2C)
- DRD5 (dopamine receptor D5)
- RGS9 (regulator of G protein signaling 9)
- HTR2B (5-hydroxytryptamine receptor 2B)
- DRD1 (dopamine receptor D1)
- ADCY6 (adenylate cyclase 6)
- HTR1A (5-hydroxytryptamine receptor 1A)
- PTGER1 (prostaglandin E receptor 1)
- DRD2 (dopamine receptor D2)
- GNAS (GNAS complex locus)
